# LDB1 (LIM domain binding 1) (part 6 of 7)

Organism: Homo sapiens
Source: GTRD 20.06
Method: at least one ChIP-seq meta-cluster of the factor in the promoter, -1000 to +100 bp from the transcription start site

Bound genes, continued:
SLC49A3, AC007656.2, ENSG00000248751, PSMD11, HOXA11-AS, TGDS, ENSG00000253172, NEO1, CDK7, MIR1915HG, PGAP6, SAC3D1, RPL34, ODAD3, ZFP69, CSGALNACT2, IWS1, SMG1P5, DECR1, ZNF511-PRAP1, TPD52L2, ORC4, URB2, ENSG00000232830, PEX5,
AKAP9, GAB2, EHMT1, ENSG00000267199, LOC115308161, ZNF655, PGM2, MATK, CATSPERD, MNDA, PSMD3, TMEM267, ENSG00000214534, RPLP0, SPINK4, RNA5S12, NAIF1, PRPF6, OR8X1P, ALOX5AP, VAPB, KDM5A, EPB41L4A, ENSG00000225194, SLC66A2P2,
TFAP4, NPM3, CREM, NCBP2, MIR618, EXOC5, ZNF326, RABL3, MANEAL, ENSG00000278902, RPS16, RPL17P41, HPX, ENSG00000174840, FLNA, TXNRD1, SDE2, AC100871.2, C20orf203, SLC1A3, RHNO1, PRSS2, AL008718.2, AC084398.2, TIMM50,
MIR219A2HG, ENSG00000273049, SLC41A2, DEMA1, OLMALINC, SLC44A1, TBXAS1, SPIN4, RASAL2, ALG9, KCNIP1, ENSG00000275666, LACTB2, THTPA, ABHD14B, ZNF200, GNRHR2, ENSG00000225386, AFF4-DT, STAG1-DT, IFITM3, ATP1A1-AS1, AL035427.1, MRO, CARD19,
CEACAM4, STIMATE, MECR, KDM4C, FBXL14, FLYWCH2, ENSG00000228043, TMEM275, ABCC2, VWA1, ZDHHC12, ASB16-AS1, CAMTA2, MIR7-3HG, TUBA1B, UBE2F, ENSG00000248117, ABTB2, ID2, RBM28, ENSG00000141858, ENSG00000272662, SPIRE2, MED23, RPL10AP4,
PIK3C3, YY1AP1, OLIG1, MRTFB, XRN1, PSMD4, TMEM39A, WDR37, AC009961.1, AMZ2P1, GRK4, TROAP, SEC24A, ASB6, TUT1, LINC01800, FLOT2, RALGAPB, RNU6-9, ARAP2, ENSG00000267322, ENPP1, NADK, RNU6ATAC, CTBP1-DT,
SH3BP5, PRPF31, MED28-DT, DCAF1, ENSG00000281126, RSPO2, ENPP3, PLVAP, SUPT7L, ENSG00000229666, E2F8, NR4A1, SNORA57, ARL6, TELO2, SLBP, BEGAIN, AL356441.1, AC087388.1, BCL11B, H2AJ, TPPP3, ARHGAP24, AL590666.3, TSPAN9,
USP42, TRIM29, NLRP1, RBM10, BAHCC1, FHAD1, FAM222A, ZBTB47, DEDD2, DCBLD1, HPCAL1, KCNMB3, FAM76A, TPRN, PHOSPHO2, AC069185.1, ENSG00000258689, RTN4, ZNF566-AS1, IL12B, CCDC88B, TPGS2, COX7A2, ALAD, ZBTB5,
SPATA17, TAGAP, ADAMTS4, ART5, IL1RAP, SLC25A40, FOXJ2, SPIN1, SEZ6, SNORD46, LINC01134, TEF, ENSG00000282840, RPL39L, RBFA, LINC02377, TLR5, MAT1A, MILIP, LYSMD3, ZHX3, SSR1P2, ANKRD13C, EPN2, GOLM2,
NDUFA10, LOC124904154, PAPOLA, SS18L2, XYLT1, DAD1, ZC2HC1C, SPTBN2, CENPC, TTLL5, FAM135A, NCAM1, GSTP1, ENSG00000273129, GLB1L, SNRNP48, CFAP54, ACVR1B, TPM4, ENSG00000248092, AC026191.1, RELCH, YTHDC2, SLC35D3, DACH1,
ENSG00000275645, SMC6, AC093503.1, PDZD7, MTSS1, LINC01694, STEAP2, EMC10, MCTP1, UBXN6, TZMP1, EIF2AK2, VPS26B, PAQR9, CEBPG, AC005256.1, FOXD3, USP4, CPNE7, AC007448.3, ENSG00000100101, SLC39A9, ENSG00000214900, RNU1-62P, ZNF225,
ENSG00000280167, BCKDK, POGLUT2, SH3PXD2A-AS1, PLAAT1, ATG4D, AC005332.4, ZNF8-DT, KIF3A, MYO16, LINC01572, ENSG00000269859, PHACTR4, LEKR1, COX6A1, TMEM120A, BRAT1, TMEM143, PCSK2, GPR107, MIR146B, PKNOX1, ENSG00000235354, RPL36A-HNRNPH2, STAG2,
TOP3A, GPR137B, LRSAM1, ENSG00000258384, NCBP1, OAZ3, SNTG1, CDCA7L, AL445933.2, ACADM, PABPC1, SLC4A1AP, ENSG00000273249, SLC17A5, SCAT1, ZBTB8A, ENSG00000268336, ACP2, CADPS2, KANK3, MGAT5B, BST1, CLCC1, FECH, H1-3,
ENSG00000274420, RPS27AP1, HOMER1, RPL21P50, ASPNAT, GYPC, BRD9P1, PHC1, SMG6, ARHGEF19, SMDT1, TNPO3, TSNAXIP1, KBTBD11, FBXO30, VLDLR-AS1, PARGP1, OCRL, FERMT3, NFKBIL1, MIR6739, CYP3A51P, AL035045.1, RNF149, ILF3-DT,
RPGRIP1L, LRFN3, GLE1, AC132938.1, DEPDC4, CAD, ELOVL5, DERL3, CREB3L1, HNRNPUL2, RAB3A, ADPRM, P4HA2-AS1, PAFAH1B1, CMTR2, SEMA6B, ENSG00000263453, TRGJP2, GTF2H4, SLC2A11, CLSTN1, RPS6KA3, RRAD, ENSG00000226355, ATOX1,
RNU11-6P, ULK1, CBLL1-AS1, ENSG00000246250, FCGR1CP, ENSG00000283196, ENSG00000259088, KCTD8, DLD, SH3BGR, ENSG00000249249, SCARF1, MBOAT7, RANGAP1, LIPT2-AS1, DCTN4, ZNF787, ATP6V0E2-AS1, FGF22, AL139420.2, ZCCHC4, RNU6-362P, RCE1, AP2B1, POLL,
RANBP9, SMAD1, ENSG00000273618, ENSG00000258704, MAP3K7CL, SLC25A4, OR4C15, VPS13B, WDHD1, ENSG00000214369, ENSG00000236677, AOPEP, EFHD2, PLD2, RPS6KB1, NOP9, MGST1, AAMDC, TRIM60, TMEM161A, RUVBL1, AC112721.2, KCTD20, ENSG00000255432, AC002456.1,
FAM161B, AC025766.1, TLR9, LGALS8-AS1, SCAMP1-AS1, H6PD, PLPP6, ARSD, RAB24, DNAAF5, AC246787.2, C3orf18, TOP3B, TXNL1, USP47, CWC27, GSS, SZRD1, APLP1, PDGFC, ZBTB48, TNFAIP3, AC125603.1, RNU6-246P, L3MBTL2,
ZNF300, NDUFV3, BDP1, PGBD2, RNU4-86P, ENSG00000260572, ACYP2, ENSG00000272869, TMEM203, CHCHD4, VAMP3, RPLP0P2, RINT1, RASAL2-AS1, LINC02550, ZDHHC16, SLC30A3, AC006111.3, SEH1L, EML3, AL512604.3, MIR4482, PDCD2, ENSG00000237141, LCN15,
ENSG00000226659, ENDOV, AGPAT1, GEMIN5, LST1, DCAF7, PSMA1, TOMM22, E2F6, VRK1, SDHAF3, ENSG00000223847, LINC02593, ZNF594-DT, ZNF230-DT, AC010542.4, GCLC, ENSG00000276678, COPE, HRH3, EAF2, ENSG00000239985, RCC2, AL136131.3, CHD8,
LRRC8B, ATP8B3, ENSG00000274322, DHFR2, ATF6-DT, MIR4294, PCMTD1, UBTF, LIMD1, H2BC12, AGO4, KCNJ3, ZNF252P, WARS2-AS1, FAM3D, MIR4777, POGLUT3, ENSG00000264187, SNORA7A, CHCHD6, RNU6-908P, SEPTIN9-DT, ATP5MK, CXorf38, EXOSC3,
BBC3, GPR199P, AC003991.1, RPL38, ENSG00000225039, MTRR, VPS37C, DDX19B, ABITRAM, ENSG00000234784, AL021878.2, LINC00659, ENSG00000215156, KIAA0408, FBXL4, PHKA1, NFKBIA, DUSP6, TSACC, FAM168A, DSN1, SETD5, ENSG00000265015, ENSG00000224761, MOK,
STAG1, ABHD3, GRK3-AS1, CHST12, MED19, MPLKIP, RNU6ATAC16P, TMEM38A, PKN2, ENTPD7, DAPK1, EIF1B, MATN4, LRR1, ANAPC2, THBS3-AS1, AC096677.2, AC007881.3, ENSG00000227540, DOCK7-DT, DHRS7, DNASE2, TFE3, TAF15, ENSG00000178882,
ST3GAL2, ATL1, RAB9B, ACSL5, MIR4292, PMS2CL, SPCS3-AS1, G3BP1, PSMG3-AS1, GYS1, NRDE2, KRT80, DYNLT2, MRPS16, ENSG00000282718, MIR4536-1, MIR4665, VGLL3, AC233266.2, TOMM5, AJM1, ENSG00000214546, ENSG00000235159, ENSG00000259827, TSSC4,
EBPL, ALDH6A1, ENSG00000254454, SNORD35B, ZFHX2, ARL3, WDR90, ERICH6B, ENSG00000130703, GTF3C2-AS2, WNK4, RO60, MAK16, GSG1L, ZFP14, LINC00964, ACAT2, FCHSD1, ENSG00000230039, RASGRP3, DLEC1, CCDC183, TRA2B, AC068014.1, PPM1K-DT,
WDR97, STK25, TFB2M, PRPH2, C2CD2L, KIF20B, SPG21, CAMP, ENSG00000230026, COPS9, ENSG00000215067, KANTR, CCT3, ENSG00000270980, ENSG00000263212, MBD5, AC026770.1, AGPAT5, LOC124906209, UBL3, MIA, PREP, LAMB4, MBD3L1, WDR25,
RPL26, ZFAND6, AL136361.1, ILF2P1, MIR5695, LINC-PINT, UICLM, LINC01128, ENSG00000259316, H3C11, KRT12, MAP1S, ZNF607, NIPAL2, ENSG00000239911, AL121760.1, KCNK5, MCM2, AL034550.1, RNF114, CLBA1, MIR8055, ZHX2, PER3, PIK3CG,
FBP1, DCSTAMP, GCAWKR, AC008641.1, ZNHIT2, MIDN, AL807752.3, CARM1, DHH-AS1, FAM20C, FKBP1B, LOC105371430, CBLN3, PIGZ, SNHG16, SNHG8, KLHL32, GMCL1, UNG, ERMAP, TMEM158, ACTL8, ENSG00000271251, ENSG00000279069, LINC02361,
CISD3, EIF4EBP1, STYX, PRDM1, TSPOAP1, MYO1F, HSPA1L, SAPCD2, PSD4, TCAIM, MAP7D3, RUSC2, SCAF4, TMEM186, LACTB, HIST1H3B, TYW5, IFNAR1, ADAMTS1, FAM117B, TMEM273, ENSG00000230820, APOBEC3H, RPL36AP48, EDRF1,
SRSF5, GAL3ST4, IKZF3, HNRNPA2B1, PTPRM, HAUS2, MIR378A, SLC44A4, ALKBH4, RNU6-2, TOM1L1, TBCA, AP001496.1, AC016722.3, SGK3, ENSG00000279257, GPR137, CASP3, SAP30, PSEN1, ENSG00000255933, DPP3, PRLR, LRRC28, IFRD2,
SUN2, TMEM86B, TWIST2, MIR548AL, RPL3, C1QTNF6, PTPRC, NFYB, SPPL2A, TEKT2, ARMC6, TRBV6-6, AFF1, TNFRSF10B-AS1, GDAP1, IFT88, CCDC61, SPC25, KRT7, WBP4, RNF121, TP53TG1, CALN1, LOC101927572, MACROH2A1,
CDKN2A, GINM1, ENSG00000254799, LOC124900430, ATP6AP1, RASL11A, AMBRA1, SLF2, PLK4, BIRC3, DCST2, TRIM6, NAA30, ADTRP, MDFIC, CSE1L, SNX30, AP001469.3, IFITM10, BFAR, PTPRO, ADCY7, ECM2, ECI1, NDUFA12,
UBR2, OAS3, CEBPA-DT, CRTC2, AP001453.1, STOM, SERP1, HPSE, UTP20, IPMK, CYTOR, BCAR1, AC009229.3, RPIA, KIF11, YBX3, PDK2, NAA50, ENSG00000279539, CCT6P1, ARMC1, ITGB2-AS1, CENATAC, BCL2L12, ATP6V0E2,
GNA15, KDSR, ENSG00000254678, UBQLN4, ENSG00000229386, H2BC27P, AC100861.2, ENSG00000235237, SPHK2, SLC38A4-AS1, LENG1, LOC107986208, FXN, RBM42, AC005606.2, ENSG00000178636, MAST4, ENSG00000248538, USP15, PLCD3, SPCS3, AP2A1, TYW2, ENSG00000232202, ENSG00000238166,
MELTF-AS1, ATOH1, HEXA, ENSG00000225981, GIMAP1-GIMAP5, MAP3K13, NIP7, ARL2-SNX15, LY6L, IRGM, MIR1299, SLC17A9, RNU6-193P, TRAPPC2, ENSG00000216906, SPATA31G1, AXDND1, ENSG00000254134, CRY1, LOC124901449, ENSG00000230322, ARHGAP31-AS1, CUL3, PM20D2, ENSG00000270673,
ENSG00000271022, TWF1, PASK, AC128709.1, CIDEC, DPP7, NCOA3, DST, ENSG00000228956, FANCE, GGA1, DRC10, CD200, PIDD1, SEC61B, LINC00163, TARS1, ENSG00000255968, HENMT1, SUCLA2-AS1, ZNF22-AS1, SLC28A2-AS1, FERRY3, FUT8, CCL3L3,
MIR6813, RIMOC1, ENSG00000283528, MEX3A, RN7SL408P, SPOCK2, SPNS3, AC083836.1, ENSG00000254732, LINC01537, GAPT, ENSG00000226756, ABCA17P, LOC124902280, ENSG00000262728, GAS7, ENSG00000278773, LRRC57, ENSG00000255139, AP001469.1, ENSG00000233529, EIF3B, LOC124905119, UNKL, ZFAND4,
TLCD3B, NUCB2, TCHP, ZCCHC9, ACTRT3, SRP9, LINC01770, ERAP1, REX1BD, CDKAL1, EXT1, SLC23A2, UBXN1, DYNLL2-DT, ENSG00000232203, PIGU, UBXN2A, ZNF530, MEIS1, RMRP, AC015802.4, F13A1, COL9A3, TTYH3, TP53TG5,
ZNF512, AGK, CFAP91, TACO1, SDSL, PPP1R7, EIF3H, AL138767.1, DEFB124, HPS4, IFI16, LOC100128093, HLCS, AC092920.1, ATP6V0B, ZNF449, MTAP, PDE4A, ENSG00000215158, DENR, LOC105372705, MEX3C, BAG3, LSM8, ENSG00000279617,
CHPT1, RDH5, C4orf51, NPFF, NUDT2, LTAP1, MORC2, RHOT2, SEMA6C, TSR3, TRPC1, AP1S3, AC005972.1, RNASEK, C4orf17, OBSL1, FRMD4B, AL157888.1, CAMK1D, RCOR2, ALDH1A2, OLAH, SDHA, LINC02406, B4GALT6,
LOC100507250, MPPE1, HLA-E, RN7SL187P, HBP1, TRNP1, ENSG00000225506, STARD3, C1orf50, FARS2-AS2, EFEMP2, PTRHD1, PHYKPL, RPP25, FPGT, CHMP2A, FH, EPS15, ENSG00000250914, OLFML2A, ZFHX3, TRAIP, AC108134.3, ZNF410, FTO,
HOMER2, MIOS, ECI2, GNB1-DT, ENSG00000275630, CNOT6, SPTLC1, PRKCE, SRP72P2, ENSG00000249421, FBXO25, WHR1, LINC03040, UFL1, DOT1L, FHL1P1, TIAL1, RNF19B, RPL26P13, LOC105372165, C11orf97, FGFR3, PBX1, ENSG00000269968, ZNF497,
AL627171.1, ZNF529-AS1, WDR36, IL1R2, AL023803.3, ITGB1, ACOT2, TOM1L2, PKD1P6, ENSG00000260430, TOMM7, ATP5MG, ENSG00000273297, ENSG00000213711, PRELID3B, GALNT1, OR1J2, XYLB, TBC1D2, RMDN1, MT-ND3, IFNGR2, DYNLRB1, TNRC6A, MEF2C,
FSD1, SDHD, MIR574, ADIPOR2, LOC100128770, AC012306.2, ZNF3, MIR3181, AP001505.1, ENSG00000267552, ENSG00000233708, MED10, AC091729.2, PSMD14-DT, RAD50, AFMID, GABBR1, BIVM, GPX5, NEK6, CYTH3, SPEF2, PIGK, ENSG00000230061, LRP11,
GATA6, SOCS5, RPL26L1-AS1, HECW2, DCUN1D3, MTNAP1, ENSG00000257155, SEPTIN7P13, PPP3CC, ENSG00000251508, DNAAF9, NDUFAB1, ENSG00000279879, TMEM250, AC145124.1, ZNF271P, CANX, PPP1R27, DYNLT3, ACTR3, OR8J2, YIPF1, LINC00426, RXYLT1, ZC4H2,
TOX4, TMEM121, XTBD1, ZNF236, TSKU, RNVU1-14, BTBD6, FAM219B, SNORD3J, AC115522.1, LOC105371401, IL10RA, SCUBE2, SPDEF, TEX10, ZNF891, FBXO28, MIR6853, MICOS13, SAP130, ENSG00000227671, AL157813.1, AC091588.1, PODN, NQO2,
PTGIR, STK38L, FGFBP2, TSGA10, SH2D3A, ISYNA1, MAPK6, RAB34, ZFP57, INTU, NUDT13, SAMSN1, ENSG00000259235, IKZF2, WWP2, UHMK1, AL358790.1, ENSG00000263627, LOC105371773, Z93930.3, CALCR, POMK, GADD45B, RGS14, TMEM175,
CIMIP2C, VPS13A-AS1, BAG2, LPIN2, ADAMTS12, ZNF276, RCSD1, STEAP2-AS1, ZSCAN23, DTX2, CAMSAP1, MYBL1, TKTL1, RNVU1-23, NEXMIF, MYRIP, ENSG00000261333, ABL1, COX5B, PNMA1, UBR3, GPI, ENSG00000277922, LINC02268, HIF1A,
CCZ1P1, SNRPA1, PLBD2, AP000347.2, PELO, ENSG00000279369, TUSC3, CNPY1, PURA, ENSG00000249406, ATG10, AL161729.2, CHCHD10, RAB3IP, ENSG00000258285, IMPDH1, RNF11, STX1A, AKR7A2, MSRA, TAF5, ENSG00000267764, SLC22A31, SLC27A3, LMNB1,
INPP4A, BRD9, INPP5B, MT-TW, MIR548C, RPL36AL, AP004609.3, ADGRG6, ENSG00000236153, STX18-AS1, LOC124900375, RPUSD3, AGO1, MHENCR, KPTN, LINC01779, ZAR1L, VILL, SMC3, KIF16B, RPL6, METTL23, ELMOD2, MYO1A, LOC107985532,
MIR1197, IQGAP1, CIROZ, PLEKHJ1, NIBAN2, ENSG00000264659, ENSG00000200084, RPS7, HSPA1A, ZNF879, FRG1, CD180, ST3GAL1, CCNL2, CRACD, ACBD7, CLASP2, ENSG00000223935, GEMIN4, HDHD5-AS1, TMEM165, AC008572.1, XPO1, TMEM259, ZNF674-AS1,
ENSG00000273674, ENSG00000272657, LRRC41, RYR3, RPL37P15, IGHV7-81, LLPH, RRP9, SLC8B1, AC104417.2, NID2, KRT17, FTH1, ENSG00000255513, FEM1B, MRGBP, RN7SL362P, MMRN1, RGCC, SNORA16A, ENSG00000262001, H2AC14, ATP6V1G1, PLEKHA3, SYTL3,
CTTNBP2NL, ENSG00000271949, LYZ, S100A8, LINC00881, AC006058.1, ENSG00000268839, SEC13, C1orf122, COPZ1, NR6A1, SIRPB2, S100A5, WASL, ZFTRAF1, GNA15-DT, RRAGD, RPL36AP17, ARRDC1, ENSG00000233871, AC090213.1, LRRC78P, DDIT4, NEK9, GPR176,
RHBG, NR4A2, TTC23, LINC01252, PIEZO1, CIC, PTPN23, ENSG00000219891, AP000936.1, OLA1, YTHDF3, ZNF646, AP005131.1, MIR486-2, CYGB, BMI1, LOC101929538, LIG3, ENSG00000266522, SIVA1, RNA5SP184, ABTB1, C2, ADAM11, SNTA1,
NOP53, BRD1, NACA, ENSG00000204003, ENSG00000257953, GNLY, CYBA, SEC1P, FYN, LEPR, CAST, ALG1L9P, PRKAR1B, TM4SF19-AS1, ENSG00000272172, NBAS, PHAX, SASS6, RPAP1, AC004895.1, ENSG00000251161, PICART1, LPGAT1P1, PCGF5, ENSG00000257878,
METTL25, DDX56, APLN, MRPS5, SLC35E3, OR52S1P, HMGA2-AS1, CELF6, MROCKI, PFAS, PPP4R3B, TENT5B, ENSG00000273812, PALLD, EPC2, WAPL, POGLUT1, ENSG00000270761, CCDC194, ENSG00000249876, AC005544.1, MIR5581, POLH, ACKR5, TMEM106B,
COX5A, EIF1, C18orf32, OR4F14P, TSEN2, ENSG00000225727, EEPD1, CDC5L, ENSG00000223768, ENSG00000213032, GRAMD4, GPX4, PGAP3, NARF, JSRP1, WDR77, AL449266.1, UBE2Q2P1, TMPRSS5, ENSG00000241990, MLX, TIPE1, DPY19L2P3, ARCN1, CNTNAP2,
PFDN5, ENSG00000256779, RAB22A, LETMD1, UBE2F-SCLY, IGFBP7, IRF1, PDE4DIPP6, CD300LD, NAIP, CCDC137P1, SAFB, ENSG00000251003, ENSG00000253633, RNU6ATAC32P, PACC1, FRRS1, ZCCHC18, MPV17L2, EPHA7, SUPT4H1, JTB, PSMA7, ENSG00000215440, ELK1,
PKD1L3, ENSG00000279977, PRR11, GARRE1, R3HDM2, CFAP210, ENSG00000216621, ABCC5, MIR5689HG, HMGA1, ENSG00000139323, NIPBL, NACA4P, ENSG00000105889, CANT1, R3HCC1, ENSG00000249494, ENSG00000203441, DPH5-DT, FABP5, ZNF362, PSMG4, LINC01970, CRISPLD1, STRADB,
RIPK2, CFLAR, RAB4A-AS1, USF3, PSMB1, SPAG6, SENP8, SLC20A2, MCAM, UPP1, ATP5MC1, SUGT1P4-STRA6LP-CCDC180, SULT6B1, ENSG00000232663, LGI2, SCARNA10, GTSF1, HNRNPR, HHIP, ETV1, ENSG00000262962, NRP1, WDR27, TFRC, BIRC2,
POM121L9P, NFATC1, CLEC4OP, CLIP1, ENSG00000271335, TAB1, SLC25A1, HAND2-AS1, LOC105379350, HPS5, MAGIX, AC027373.1, ANKRD28, GCKR, NIF3L1, IHO1, LINC01844, TRGV5P, TMEM164, LINC00933, ANO6, COMMD10, ENSG00000261423, AC007686.3, TMEM218,
AC233992.1, ENSG00000253477, NUP62, SLC16A1, B4GALT4, PDCD11, MYO1C, SYNGAP1, ZC3H8, LINC01359, UBC, PARP11-AS1, PEX2, RNF139, SYNJ1, SGMS1, MAFG, CATSPERE, SORD2P, CHAMP1, ELOA, FAM53B-AS1, ENSG00000272896, DGKA, BCL11A,
PPP1R15A, GTF2A1-AS1, LHX6, MGA, AC021739.2, PRKN, TMEM217, LINC00339, MRPL49, ZNF514, RNF157, PIK3CB, STAR, ENSG00000237193, NEURL1, IFT122, STX16, ENSG00000279803, MIEF2, AC090559.2, ZNF540, PRORP, NBPF3, CREG2, TMEM72-AS1,
COG8, MRPS31P5, CCDC127, REV1, ZNF527, ELOVL3, LINC00355, NCOA4, UBE2J1, NBR2, KCNH2, BEND6, FAM131A, LPCAT2, FEM1C, CSF1R, AP001972.1, TRAP1, LNP1, GSPT2, CNKSR3, AC005696.1, LTBR, ATAD2, NSFL1C,
ST7L, LINC01255, RNA5SP358, RNF216, CA8, DRG1, PRKCI, CSTF2T, SRCAP, LPGAT1-AS1, FAM204A, MIR4453HG, FNDC3A, RNF220, HYAL2, MBTD1, GRIFIN, IQCN, ENSG00000244381, CDC20-DT, FKBPL, AC084346.1, KCNJ15, ENSG00000281655, OR7A19P,
POC1A, SNCA, BRME1, MSL3, SAMD10, RECQL5, SPATA13-AS1, TRIM37, SLC5A3, ZNRF3, HYI-AS1, ENSG00000236527, FLG-AS1, MT-TF, ENSG00000231707, SSPN, MILR1, MKS1, ARHGAP11B-DT, SFXN2, ENSG00000259164, ARL4D, ENSG00000255104, BCORL1, BHLHE40,
CRTC3, PRICKLE4, SNORD60, KRIT1, ENSG00000280414, CRLS1, AL031665.2, LINC02274, ENSG00000241721, ENSG00000247324, ITPR1-DT, LOC100420019, INPP1, ENAH, TSFM, UQCRB, MINK1, H2AC20, AMOTL2, AC073283.1, CPSF1, ZNF236-DT, UTP3, SPECC1L, TNFSF15,
ENSG00000259695, COX7B, ASTN2, NLRP12, PDE7A, LINC01206, SIRAL1, ENSG00000260007, ERAL1, SNN, STARD10, CEP85L, EYS, ETV6, SMARCAL1, AC091685.1, MIR3659HG, ATL3, PIP4K2C, CMTM7, SYNJ2, LINC01221, ANO10, ITGB7, PUM1,
LAMC1-AS1, ENSG00000229647, ZNF561, AC022726.2, ENSG00000233098, PSMC3IP, RN7SL738P, ENSG00000258256, MIR4729, AKAP3, DRC7, ENSG00000237054, DNAJC27-AS1, ENSG00000268400, R3HCC1L, PDE7B, ENSG00000253924, AC008403.3, LOC124903436, ITGA9-AS1, DELE1, LINC01275, TIPRL, EXTL3, UBE2V1P4,
MYO18B, PARD6B, SMARCC1, TIAM2, ENSG00000229204, PTEN, WDR47, TMEM101, POLR2B, DORIP1, PRPF40B, NUP37, RPL6P7, PPP3CB-AS1, PRDM16, STAG3, AC090844.2, CRTC3-AS1, GRID1, AC026691.1, RAC2, AC017083.1, FIGNL1, CA4, HDAC10,
FFAR3, ENSG00000257433, PCNX1, AIRIM, TOLLIP-DT, DOHH, REST, WWOX, AC093915.1, HEMK2, UBR4, VPS4A, ENSG00000197182, TP53INP1, ENSG00000215790, NKX6-3, ALG11, TNFRSF8, MBP, AVL9, NEUID, MIR4487, AC005224.1, BUB3, CNN2,
AC005342.2, ENSG00000256377, IMPACT, GALNT12, AC083843.2, STT3A-AS1, TYMS, SPDYC, AC009570.1, RNGTT, CDCA2, LINC02851, FBXO11, PPP1R42, FOXK1, RRP7A, DNAAF4-CCPG1, ENSG00000264907, HPN-AS1, DAZAP1, ZSCAN18, PPP5C, ZBTB41, HDIP1, ISOC2,
SNORD48, C5orf15, DAP3, SLC41A1, CENPW, MMP11, FST, TMEM255B, ASTILCS, LETM1, BCDIN3D-AS1, TBR1, NT5M, MED16, MBIP, NCOA7, ZNF658, LOC124904642, AC008799.2, CABLES1, RNU6-540P, TMEM39B, MYO7B, ERI3, USPL1,
MAP3K9, SULF1, PERM1, USP25, MED24, POP7, COX19, ENSG00000262481, SGTA, LOC124904546, H2BC2P, JKAMP, ENSG00000266718, NDUFA8, ENSG00000234604, GALNT6, LOC124900372, HPCA, PRDX6, ARHGAP17, NGLY1, ENSG00000265798, USP28, MIR8078, BAG4,
COG3, ARHGAP29, NRF1, CFAP410, ICA1, CTSC, ARMC8, SNHG28, CCNG1, EZH1, TIMM13, HIGD2A, ZSCAN26, AC006581.1, FGFRL1, ZMYND12, ERCC1, PLEKHF2, ENSG00000262633, COL26A1, PPP2R1A, RHOBTB2-AS1, ATG4B, KCNMA1-AS2, KLHL29,
RTN4RL2, BBS1, SLC11A1, ETV4, SMG7, PRIM1, CFAP126, ABI3BP, TNPO1, THAP2, SIGLEC17P, SIRPB3P, FHL1, ZNF416, HEG1, ENDOD1, HOXA5, AFG3L2, PNO1, AMPD3, SNORD45C, DNMT1, S100A16, RIGI, SYNE3-AS1,
NAA40, EDN1, AL158835.2, ADARB1, KLHDC9, SRRM1, SVOPL, RAB37, LHFPL5, LINC01969, KRT18P60, C10orf88B, DYNC1I2, PPP4R3B-DT, SH2D3C, OTULIN-DT, DNAI3, PKNOX2-DT, SPECC1P2, PIGO-AS1, HNRNPA0, RHBDD1, ENSG00000260678, SAMD3, ENSG00000253299,
PTGER4, MVP, GRIP1, FBXL8, GPR78, SNX10-AS1, RNF123, ZFAS1, MRPL36, JMY, CXCR2, FHIP2B, DLX1, CD38, ENSG00000267110, UBE2D1, CCDC24, VIPAS39, HM13, RHOT1P1, CYB561D1, ZSCAN10, MIR6781, DNPEP, ENSG00000250516,
INSR, CHMP1B, RNA5SP243, ZNF473, MRPL22, TBX21, ZNF292, NKG7, SPINDOC, TMEM14B-DT, UBALD1, AC087623.2, PLEK, RUSC1, LINC02577, BCKDHB, SMYD5, VPS33B-DT, CETN2, ZNF30, LINC03033, NPRL3, STPG2, MIR1203, KCTD5,
MCM8, MISO1, CDCP2, SLC7A1, RAB40C, MIR4512, SNORA13, NSD3, ENSG00000224043, LINC02658, CD96, KIAA2013, KRTAP12-5P, NDUFB9, FLAD1, ZNF544, VWA5B2, AC069148.1, ENSG00000250115, GLA, CIBAR1-DT, ENSG00000259864, HSDL1, ENSG00000279117, TMUB2,
ZBTB18, RNA5SP55, PPM1G, RPL34-DT, PHLDA2, ENSG00000258230, FAAP20, SNORD49A, RBM4, LOC388282, ACAD8, ENSG00000255293, RPL7P4, ENSG00000265451, AUP1, APOA5, DET1, ANKRD50, C11orf96, DLGAP1, RUNDC3B, ENSG00000233806, C12orf75, DOK1, TNIP2,
ISM1, CLDN10, IFT27, LOC124904152, MIR1-1HG, ENSG00000267314, HAT1, SNORA3B, TAF6L, LINC03048, RND2, ORAI2, HCFC1R1, NFE2L3, SERPINF1, PHTF1, OSTF1, PARK7, CSTF3-DT, AC139100.1, ENSG00000277466, TAMM41, RPL35, LRP3, UNC119,
AL021578.1, AC098850.2, OR1L8, AGT, CDKN1C, SPINT1-AS1, XPO6, AC007100.1, DYRK4, RRP7BP, ENSG00000228755, ENSG00000260729, ADRB1, ENSG00000280247, WASL-DT, KRTAP5-11, AC009950.1, DMTN, TRPC3, H3C12, FAM187A, MEIKIN, CSPP1, LRRC47, HMGN1,
HDAC4, NRBF2, ENSG00000218698, FGD6, ENSG00000223897, INAVA, ARF3, KIAA1549, AL353708.1, TRIM27, AC083900.1, RNF145, ACSL6-AS1, RAD51AP1, MRM3P1, FABP3, AC004477.2, ADAMTS13, C9orf85, AL512770.1, EXOSC5, MIR7-3, THRA, NDUFAF8, IL5RA,
IGF1, PTK6, ENSG00000265261, ZNF687-AS1, EIF2AK3, AHRR, CDH17, CCT6A, CDH22, ENSG00000272617, ENSG00000283234, ITM2A, CD44-DT, ZNF345, LSMEM2, MYL6B-AS1, PTPN11, SLC12A9, CHMP1A, SNORA77, P4HA1, ARMC7, STIMATE-MUSTN1, MED26, CRIM1,
SOCS4, PSMC2, SLPI, PIGR, CLN8-AS1, ACAD11, RPL31, ENSG00000254223, ZNF136, CYCS, INTS8, FASTKD5, DDX31, PLXND1, IER3IP1, VCL, RPL8P5, GDNF, AC090116.1, RNU6-828P, ENSG00000164053, DLG5, SNORD54, MFNG, MIR532,
CAMKV, ST6GALNAC2, ZNF441, PJVK, SPG11, BCKDHA, ENSG00000271741, HERC5, RPS13, MPC1, AC040169.3, COPA, GXYLT2, ENSG00000279719, ALG12, PTPN7, ENSG00000259788, LOC124904963, ENSG00000269737, WWP1, ENSG00000260493, WIPI1, NUTM1, AC093512.1, KIF18B,
AC084125.1, TFDP1, NUP85, SLC25A11, IL18RAP, CTU1, AC079313.2, TOPBP1, RAB40B, CNOT9, RN7SKP190, ENSG00000260927, ENSG00000267265, KCNQ5, MOSPD1, FBXL15, SIM1, BCL7C, ENSG00000226822, TCEAL4, MLLT10P2, LDHD, SRSF7, AC005005.3, FARSA-AS1,
SRI, AC084871.1, SNX20, MIGA1, ENSG00000263307, CDC42EP2, GIMAP1, ENSG00000204584, SAAL1, COMMD9, SYP, LINC02159, ZNF140, AP001178.2, P4HB, ATP5PF, NAPG, MFHAS1, CPEB4, MVB12B, SLC25A10, ETFB, UTP23, C22orf15, ARHGEF9,
BTNL8, BANK1, AL359710.1, MED31, CCT2, HLTF, ANGEL2, OVOS2P, AC243547.2, FIG4, ENSG00000241641, NDUFS8, STXBP1, FOSL2-AS1, CENPE, PIBF1, EIF2S1, CARHSP1, ACIN1, SINHCAF, SF3B3, TRAF3IP2, SSH1, NPBWR2, AASDHPPT,
BCL3, LINC00635, NUP50, ENSG00000279742, FIRRE, GTF3C4, C6orf62, RCAN2-DT, BCAR3, UTP25, ENSG00000227492, MIR5189, ITGB3, VPS50, RARG, PRKCB, HARS1, VRTN, ILDR2, ENSG00000204060, BAG1, ENSG00000249738, BPNT2, ENSG00000270993, VPS37A,
GPAT4, SVBP, ZNF267, ENSG00000282885, BDNF, NUP50-DT, RPS21-DT, SLC35F3, IL17RA, CPLX2, CFAP96, AMER1, ENSG00000280232, COL6A2, SLC15A3, ENSG00000221990, TTK, PLEKHO2, CDC25C, IGLV1-47, ENSG00000280852, TTPAL, ENSG00000176933, ARL6IP5, FBXW2,
ZBTB22, FUBP3, ELMO2, FAM50A, SHMT1, AL445190.1, DIP2B, ENSG00000163602, SURF2, ENSG00000265758, ZNF335, CAPRIN1, GDPGP1, ZNF606, SLC34A1, LPAR5, GNPNAT1, LINC02367, GIMAP2, IGKC, ERICH6, ENSG00000253111, JAG1, PTGFRN, SNORD12C,
CCDC149, SMG1P3, GORASP2, ADNP2, ENSG00000273025, IL4I1, ACBD3, ENSG00000231770, EVI5, FAT1, CLTCL1, MIGA2, LYSMD1, MIR16-2, MRPL48, LOC107985020, PLIN3, NFXL1, UNC5B-AS1, MUS81, IER5, TSPOAP1-AS1, STK36, TSPYL4, HSPA4L,
ENSG00000268790, LRRC4B, ZNF652-AS1, SLC25A51, ATXN7L3-AS1, ALDH3B1, C1orf54, DFFB, LOC102723701, EGLN2, SPC24, SPINK2, TRIR, C20orf96, ENSG00000227028, C19orf81, ENSG00000269354, EOLA1-DT, ENSG00000269476, TPR, RIPOR2, AC145207.7, CEACAM6, AC078789.1, ARL6IP6,
VWA8-AS1, IFT57, SMCO4, ENSG00000233937, TMEM258, PRKAA1, ZNF548, ARHGAP30, RNA5SP104, ENSG00000250091, URB1, MDC1, KCNIP2, TMIGD2, CIART, ODAD1, PIK3C2A, ENSG00000240427, YWHAQ, ARL6IP4, LANCL1, PSME2, ESD, Y_RNA, TIMM9,
DERL2, RN7SL452P, TXNRD1-AS1, FOXD1, ENSG00000234177, GLIPR1, CPA3, UQCC1, SELENOS, GPAT3, ACTA1, NR2F1-AS1, TENT5C, SMUG1P1, FCRLB, RAB9A, POLR2I, IRF2BP1, TRAK2, SLC2A1-DT, APOM, AC092667.1, NEDD9, MEMO1P4, MSTO1,
IP6K1, HS3ST3B1, LINC03143, SAR1B, IGSF23, NAA16, PDGFA, CD151, CDH24, CYP4V2, AC020910.5, CDC34, CHD9, YTHDF1, SCAMP5, PUF60, LAT2, PDPR2P, EMG1, DDHD2, SPECC1L-ADORA2A, PTPN18, MOSPD3, ACER3, HR,
GTSE1-DT, MECOM, MTX2, SLC36A1, TLE1, WDR81, NCK2, FAM227B, OVCA2, CDH3, ENSG00000229228, SCARF2, TSPAN4, LINC00607, RPS6KA2, MAPK3, HDLBP, ATP2B2, DBP, ENSG00000270982, LIAT1, NTRK2, AC140658.2, RNU6-643P, HYKK,
MVD, ENSG00000249881, DOK3, ENSG00000237926, AC016822.1, AC126121.2, CENPB, CDC37L1-DT, ENSG00000280233, PNMA8C, ENSG00000272367, LRRC45, MAP3K3, ZFAND3, ILF2, FAM241A, HDAC11-AS1, ENSG00000263505, MIR23A, CCPG1, SLC67A1, ZKSCAN8, RNASEL, GFI1, CCR3,
KHDC4, SLCO5A1, ASB7, FAU, CALCRL, CBLL1, SMARCB1, BMPR2, CSF2RB, RASL10B, SCARNA16, TBATA, TSC22D2, ACADS, RPS20, TTC13, TMEM123, GNAQ, CHCHD2, ENSG00000259341, ENSG00000240875, ENSG00000205534, ENSG00000214433, AC022098.2, NSMCE1-DT,
RASSF3, CCR2, ENSG00000256262, KRT15, ENSG00000270846, GLG1, ENSG00000256950, PGP, RPS10, FAH, THRAP3, ATG9A, HNRNPU, ESPNL, CASP10, SQLE, DUSP3, C11orf68, RC3H1, MIMS1, PNISR, COG2, ENSG00000235790, PAQR3, TLCD3A,
MIR875, UNK, CBX7, ZNF20, ENSG00000256594, CCR4, FSD1L, CCDC42, MS4A7, PPP2R3B, CSNK2A2, HK2-DT, SLC9A9, LNX1, ENSG00000272741, PGS1, GSTM1, GGCT, PEMT, MIR6790, CDH15, LINC02412, OMA1, PLEKHH2, CIBAR2
